Organism: Rattus norvegicus
Source: Rat Genome Database disease ontology annotations
Evidence codes: ISO sequence orthology

Genes annotated directly (1):
- Gsr (glutathione-disulfide reductase): ISO PMID:12518238

Disease: diabetic cataract
A cataract that is characterized by loss of lens transparency secondary to hyperglycemia related to diabetes mellitus.
Identifier: DOID:13328
Parent terms: is a cataract; is a Diabetes Complications
